# PD227554

Organism: Homo sapiens
Source: Probes & Drugs

Targets (5):
- HPGD (15-hydroxyprostaglandin dehydrogenase): biochemical pActivity 4.5
- LMNA (lamin A/C): biochemical pActivity 7.3
- MAPK1 (mitogen-activated protein kinase 1): biochemical pActivity 4.6
- MAPT (microtubule associated protein tau): biochemical pActivity 4.8
- TP53 (tumor protein p53): biochemical pActivity 4.65
